Relations of Homo sapiens ISCA2 in curated interaction databases, through Pathway Commons

ISCA2 interacts with ACAD9 (BioGRID) [PMID 33961781]; AK4 (BioGRID) [PMID 31536960]; AKT1 (BioGRID) [PMID 34941261]; ANKS1A (BioGRID) [PMID 32296183]; APOBEC3C (BioGRID) [PMID 33961781]; ARHGEF11 (BioGRID) [PMID 33961781]; CALML3 (BioGRID) [PMID 33961781]; CHAT (IntAct) [PMID 32814053]; COA7 (BioGRID) [PMID 31536960]; COX4I1 (BioGRID) [PMID 31536960]; CRYAB (BioGRID) [PMID 33961781]; CRYBG1 (BioGRID) [PMID 33961781]; DBT (BioGRID) [PMID 33961781]; DMWD (IntAct) [PMID 32814053]; DPP9 (BioGRID) [PMID 33961781]; DSG4 (BioGRID) [PMID 33961781]; DUSP13A (BioGRID) [PMID 27432908]; DUSP13B (BioGRID) [PMID 27432908]; DUSP14 (BioGRID) [PMID 33961781]; EIF3E (IntAct/BioGRID) [PMID 32296183]; FAM124B (IntAct/BioGRID) [PMID 32296183]; FGFR1OP2 (BioGRID) [PMID 33961781]; FGFR3 (IntAct) [PMID 32814053]; FXN (BioGRID) [PMID 31536960]; GABARAPL2 (BioGRID) [PMID 31536960].
ISCA2 interacts with GAR1 (BioGRID) [PMID 33961781]; GEM (IntAct/BioGRID) [PMID 32296183]; GLRX5 (BioGRID) [PMID 31536960]; GRN (IntAct) [PMID 32814053]; GSN (IntAct) [PMID 32814053]; GUCD1 (IntAct/BioGRID) [PMID 32296183]; GUK1 (BioGRID) [PMID 31536960]; H2AC11 (BioGRID) [PMID 33961781]; H2AC13 (BioGRID) [PMID 33961781]; H2AC15 (BioGRID) [PMID 33961781]; H2AC16 (BioGRID) [PMID 33961781]; H2AC17 (BioGRID) [PMID 33961781]; HBS1L (BioGRID) [PMID 33961781]; HEPHL1 (BioGRID) [PMID 33961781]; IBA57 (IntAct/BioGRID) [PMID 31831856, 33961781]; ISCA1 (IntAct/BioGRID) [PMID 25347204, 33961781]; KIF1B (IntAct) [PMID 32814053]; LACTB2 (BioGRID) [PMID 31536960]; LONRF2 (BioGRID) [PMID 33961781]; LRRC15 (BioGRID) [PMID 33961781]; MOB4 (BioGRID) [PMID 33961781]; MSRB3 (BioGRID) [PMID 31536960]; MTHFD2L (BioGRID) [PMID 33961781]; MTPN (BioGRID) [PMID 31536960]; NARF (BioGRID) [PMID 33961781].
ISCA2 interacts with NPPA (BioGRID) [PMID 33961781]; NTAQ1 (IntAct/BioGRID) [PMID 32296183]; OSBPL9 (BioGRID) [PMID 33961781]; PABIR1 (BioGRID) [PMID 33961781]; PLEKHA4 (BioGRID) [PMID 31091453]; PLEKHG4 (BioGRID) [PMID 33961781]; POLA1 (BioGRID) [PMID 33961781]; PPP2CA (BioGRID) [PMID 33961781]; PRNP (IntAct/BioGRID) [PMID 29791485]; PSAP (BioGRID) [PMID 31536960]; RAB11FIP5 (BioGRID) [PMID 33961781]; RGS3 (IntAct/BioGRID) [PMID 28514442, 33961781]; RNF41 (IntAct/BioGRID) [PMID 25416956, 27803151, 32296183, 33961781]; S100A3 (BioGRID) [PMID 33961781]; SERPINC1 (BioGRID) [PMID 26186194]; SIKE1 (BioGRID) [PMID 33961781]; SLMAP (BioGRID) [PMID 33961781]; SPINK5 (BioGRID) [PMID 33961781]; SPRED1 (IntAct) [PMID 32814053]; SRI (BioGRID) [PMID 31536960]; STRIP1 (BioGRID) [PMID 33961781]; STRN (BioGRID) [PMID 33961781]; STRN3 (BioGRID) [PMID 33961781]; STRN4 (BioGRID) [PMID 33961781]; SUOX (IntAct/BioGRID) [PMID 32296183].
ISCA2 interacts with TBCA (BioGRID) [PMID 31536960]; TEPSIN (BioGRID) [PMID 33961781]; THNSL1 (BioGRID) [PMID 33961781]; TTR (IntAct) [PMID 32814053]; UBE2O (BioGRID) [PMID 33961781]; VSIG8 (BioGRID) [PMID 33961781]; WFS1 (IntAct) [PMID 32814053]; ZMYM6 (BioGRID) [PMID 33961781].
ISCA2 is affected by Fe2S2 iron-sulfur cluster (IntAct) [PMID 14681455, 31831856]; tetra-mu3-sulfido-tetrairon (IntAct) [PMID 14681455, 25347204, 32311335].
ISCA2 is in a complex with IBA57 (IntAct) [PMID 14681455, 31831856]; ISCA1 (IntAct) [PMID 14681455, 25347204, 32311335].